PC(18:3(6Z,9Z,12Z)/18:3(6Z,9Z,12Z))
Homo sapiens, Harmonizome dataset HMDB Metabolites of Enzymes

Link: http://www.hmdb.ca/metabolites/HMDB08172
Set type: metabolite
Association: protein-metabolite associations by manual literature curation
Measurement: association by literature curation

Genes (77):
ABCB4, APOA5, ARFGAP1, ATP10A, ATP10B, ATP10D, ATP11A, ATP11B, ATP11C, ATP8A1, ATP8A2, ATP8B1, ATP8B2, ATP8B3, ATP8B4, ATP9A, BDH1, CEPT1, CHKA, CHPT1, CLC, LCAT, LPCAT1, LPCAT2, LPCAT3,
LRAT, LYPLA1, LYPLA2, MOGAT2, PCTP, PCYT1A, PCYT1B, PEBP1, PEBP4, PEMT, PITPNA, PITPNB, PITPNM1, PITPNM2, PITPNM3, PLA2G10, PLA2G12A, PLA2G12B, PLA2G15, PLA2G1B, PLA2G2A, PLA2G2C, PLA2G2D, PLA2G2E, PLA2G2F,
PLA2G3, PLA2G4A, PLA2G4B, PLA2G4C, PLA2G4D, PLA2G4E, PLA2G4F, PLA2G5, PLA2G6, PLB1, PLCD3, PLD1, PLD2, PLD3, PLD4, PLD6, PLSCR1, PLSCR2, PLSCR3, PLSCR4, PLSCR5, PLTP, PNPLA6, PTDSS1, SCGB1A1,
SGMS1, SGMS2
